# NGF signalling via TRKA from the plasma membrane

Organism: Homo sapiens
Source: Harmonizome dataset Reactome Pathways 2014
Set type: pathway

Genes (206):
ADCY6, PIK3CB, FGF2, ITPR2, MAPK11, BTC, FGF22, AP2S1, RPS6KA1, ADCYAP1, SHC3, MAPK3, MAPKAPK3, MAPKAPK2, SHC1, CRK, PDGFB, TNRC6A, RPS6KA2, NRG3, ADCY4, DUSP7, PPP2R1B, PRKACB, AP2A2,
RAF1, CHUK, BAD, RICTOR, ELK1, MAP2K5, MTOR, PTPN11, RAPGEF1, PPP2CA, TYK2, TRIB3, PRKCA, PRKAR2A, DNM2, FGF23, KITLG, PRKACG, GSK3B, PPP2R5D, AP2M1, FGF8, MAP2K1, RPS6KB2, FOXO4,
NRG4, PPP2R1A, MDM2, PRKAR1B, AKT1S1, PIK3R1, FYN, CRKL, ADCY9, MEF2C, MAPK13, ADCYAP1R1, NRG2, PDE1C, MAPKAP1, PDGFRB, PRKCE, EGFR, RAP1A, FGF5, FGF17, CALM1, PDE1A, ADCY1, THEM4,
FGF16, AKT1, STAT3, ADORA2A, GRK2, FOXO1, SRC, ERBB4, SOS1, AGO1, MAPK1, DNM1, NRAS, SH3GL2, FGFR3, PIK3R3, FGFR1, RIT1, MAPK14, PRKAR2B, AGO4, CD28, KRAS, NTRK2, NR4A1,
DNAL4, CLTA, MIR26A2, SHC2, PDGFRA, AGO2, PTEN, DUSP4, ATF1, FOXO3, GRB2, ADCY3, FGF20, PDPK1, FRS2, PDE1B, MOV10, MEF2A, CDKN1A, TNRC6B, RPS6KA5, FGF10, FGF3, PIK3R2, IL6,
VAV1, ERBB3, DUSP3, NRG1, MAP2K2, PRKCG, AP2A1, YWHAB, ADCY2, MLST8, KLB, FGF18, RIT2, GAB1, CAMK4, BRAF, PIK3CD, PRKACA, PRKCD, AGO3, GSK3A, IL6R, TNRC6C, RPS6KA3, FGF4,
CREB1, PRKAR1A, ADCY8, ADCY7, MIR26A1, FGF6, NGF, CD86, KL, DNM3, JAK2, FGFR4, ITPR1, JAK1, EREG, DUSP6, PPP2CB, TRAT1, PHLPP2, FGF7, RALA, IRS1, FGF19, CDK1, CDKN1B,
KIDINS220, ERBB2, CASP9, FGFR2, PIK3CA, PHLPP1, IRS2, ITPR3, FGF1, RALGDS, CD19, KIT, AKT2, PDGFA, IL6ST, AP2B1, EGF, NTRK1, FGF9, PLCG1, MAPK7, ADCY5, TSC2, RHOA, AKT3,
HRAS, LCK, RALB, HBEGF, MAPK12, CD80

Link: http://www.reactome.org/PathwayBrowser/#/R-HSA-187037
